# IKBKB (inhibitor of nuclear factor kappa B kinase subunit beta)

Organism: Homo sapiens
Source: KEA3, PhosphoNetworks.rawKSI library
Content: substrates found on protein microarrays (PhosphoNetworks)

Substrates (8):
- TSC22D3 (TSC22 domain family member 3)
- MTA1 (metastasis associated 1)
- CSRP3 (cysteine and glycine rich protein 3)
- EIF2AK2 (eukaryotic translation initiation factor 2 alpha kinase 2)
- OTUD7B (OTU deubiquitinase 7B)
- SOX10 (SRY-box transcription factor 10)
- RAP1A (RAP1A, member of RAS oncogene family)
- PLG (plasminogen)
